Organism: Homo sapiens
Source: Gene Ontology annotations
Aspect: molecular function
Evidence codes: IBA biological aspect of ancestor; IEA electronic annotation; ISS sequence or structural similarity

Genes annotated directly (1):
- CNP (2',3'-cyclic nucleotide 3' phosphodiesterase): enables, IEA; ISS; IBA

GO term: 2',3'-cyclic-nucleotide 3'-phosphodiesterase activity
Catalysis of the reaction: nucleoside 2',3'-cyclic phosphate + H2O = nucleoside 2'-phosphate.
Identifier: GO:0004113
Synonyms: 2',3'-cyclic nucleotide 3'-phosphodiesterase activity
Parent terms: is a cyclic-nucleotide phosphodiesterase activity
